Organism: Homo sapiens
Source: Orphanet rare diseases and associated genes

Associated genes (2):
- TSC2 (TSC complex subunit 2): disease-causing somatic mutation(s), PMID:28215400
- MTOR (mechanistic target of rapamycin kinase): disease-causing somatic mutation(s), PMID:25799227

Disease: Isolated focal cortical dysplasia type IIa
Identifier: ORPHA:269001
Parent terms: is a Isolated focal cortical dysplasia type II
